Organism: Drosophila melanogaster
Source: FlyBase phenotype annotations (phenotypic class, or the anatomical structure affected)

Genes whose perturbation gives this phenotype (2):
- insc (inscuteable): insc<3> PMID:7615665
- rho (rhomboid): rho<5> PMID:8426233

Phenotype: muscle cell of abdominal 4 ventral oblique muscle 2
Any muscle cell (FBbt:00005074) that is part of some abdominal 4 ventral oblique muscle 2 (FBbt:00058605).
Identifier: FBbt:00000793
Synonyms: A4 VO2 cell
Parent terms: is a muscle cell of A1-7 ventral oblique muscle 2; is a abdominal 4 ventral oblique muscle cell; part of abdominal 4 ventral oblique muscle 2
